Set: hsa-miR-4276
Species: Homo sapiens
Database: Harmonizome dataset TargetScan Predicted Nonconserved microRNA Targets
Link: http://www.targetscan.org/cgi-bin/targetscan/vert_70/targetscan.cgi?mirg=hsa-miR-4276
Set type: microRNA
Association: target gene-microRNA associations predicted using nonconserved miRNA seed sequences
Measurement: association by computational motif search

Genes (494):
TMTC2 INPP5B LRRC7 PAH USPL1 SPIN3 NT5DC1 MIS18BP1 LOC554223 CLEC12B ABCC12 NCKAP1 MTX2 HS3ST1 L3MBTL4 TRPM3 AP5M1 SENP6 TLR5 TIGD6 TPR ALKBH8 KCNMB3 SUCLG2 MNS1
CDCA7 VPS13B ZNF302 CACHD1 OXCT1 MRPS30 ALS2 ANKRD40 MUC15 ADCY9 CYP7A1 RIF1 SETDB2 CHMP2B PRSS16 CALB1 CBX1 ITPRIP IL1B TMEM209 ZSCAN2 POLR2J MAF UPB1 FLACC1
RAD50 MPPE1 CHGB DYNC2H1 ERLIN2 CCNE2 PAPPA2 ZNF461 C5orf47 ITGB8 ZKSCAN7 KMO NAP1L3 FOXL1 IFT38 ZNF10 MAP3K21 ZNF660 BRMS1L GPC5 IGSF6 ZNF607 AGMO NLGN1 FLRT2
WASHC2C PTCD2 LYLDT1 GOSR1 NHERF4 RHD PLEKHA5 DNALI1 TMEM200A ARHGAP29 PCDH20 PAFAH1B1 GRAMD4 ZNF136 ZNF776 HLA-DRA AS3MT WASHC2A ARID3A MPO ATP5MC3 CSTF2T FBXO25 C15orf40 MCCC2
ANKRD20A3P LILRA6 MICU3 MCM10 SLC15A4 RGS7 SUMO1 RASGRP1 AKAP6 ARHGAP21 LDLRAD2 PRUNE1 EYS APOF CDH17 MIF4GD YLPM1 MYO15A TMEM236 DYNC1I1 AFAP1 ZNF511 AFDN SPG21 SELL
ATP8B4 RNF217 RPS23 WWC2 MYO5C SEC61A2 PCMTD2 BCL2L13 TBXAS1 CDC42SE2 JAK1 LZTR1 TACR1 SNRPF PNMA8A HECA PSMA1 DUXA CSGALNACT2 MOG PLCXD2 USP32 DIPK1A NLRP4 BNIP3
THAP9 IQCJ ZNF785 MGMT HEPHL1 ZNF621 HLA-DPB1 SORL1 RPL27A MSL3 NIT1 ALKBH3 ARRDC5 FAM107B FBXW2 MIGA1 TSC22D1 DTWD2 BRPF3 RRM2B CCDC97 INTS7 BRD3 STXBP5 SCP2
B3GALNT1 ZKSCAN4 TMEM123 MARK1 PSAT1 EIF2S3 SQOR DGKI VPS13C MX2 PPP1R3B ZNF396 SMURF1 TSPAN12 CRB1 ZNF197 COPS2 EDAR TCP10L2 ALDH9A1 NASP TWNK FAM78B UBA3 PDCD2
NAP1L5 MINDY3 HS6ST2 CD83 CALCRL ZNF138 ZNF124 NEK2 HMGCS1 PDSS2 ARHGAP6 LILRB4 GZMK NCCRP1 PDE9A CCDC122 DAO SATB1 ARMC1 ZNF652 MSI2 LTBP1 TRIM23 SLC20A2 ST3GAL1
F7 GLB1 PURG TMEM86A UQCR11 PHLPP1 RLN2 TTLL2 CXCL13 KBTBD3 SNX31 HMGN5 ZNF445 DKC1 FOXD4L5 MMP20 FOXD4L4 GRPEL2 SLC17A2 ORC4 LMO2 SLAMF7 MINPP1 COA5 AQP5
GABRB1 SLC24A1 PAIP1 IMPA1 NLE1 E2F6 ISM2 PMS1 MBNL2 ADRB3 SSX3 RAB31 AKR1D1 KRT28 MEGF10 INSL4 DEK PRH2 UBLCP1 CRISP1 PRKCH SLC8B1 CDK6 ATCAY LDHA
BLMH ELOA2 NDUFS1 MPEG1 TMEM92 PIGN DACH1 CAPN14 IFT25 GPR160 GOLM1 MALL SLC30A9 SLC10A2 TBC1D12 CHRM5 CHP2 PKM C16orf46 NUDT11 PEX5L ADPGK FGA RSAD2 VENTX
SKP1 FAM117B FBXL14 PVR PLA2G4A RLN1 MFSD6 GPM6B TMEM52B TRIM6-TRIM34 GFM1 AKAP7 SLC5A1 PPM1K WEE1 QKI MFHAS1 RANBP2 KLHL23 PHF20L1 SP100 MESD SLC2A4 PHOSPHO2-KLHL23 LSM6
RPGR HS3ST4 HPS1 RAB2A GPX8 WIF1 CDC14A LRRFIP1 ABCA13 C12orf75 TRIM34 SLC68A1 LIPA E2F5 TXLNGY FGF7 AGBL4 GPAM AAR2 CD93 LRRC31 NKX3-1 GABRB3 GNA13 YTHDF2
EREG MED31 NR2E3 ERMN IFIT2 RNF212 DSP GOLGA8B LAMC2 PROS1 PCDHGA11 FRYL NOL4 ODAPH TRIM45 GGA3 GOLGA8A NFX1 PATE4 CHEK2 ADAM10 USH2A C17orf75 CD1E NUP58
DENND10 CLDN19 ARPC5 TRPA1 PISD HAO2 STAR SH3GLB1 TRIP11 WNT16 PRDM9 SRGAP1 FANK1 NDUFC2 SPEF2 MYO3B PCDH15 RMDN3 OR7D2 FERMT2 KATNBL1 BTNL3 ZDHHC13 PARD6G NOL9
QSER1 SREK1IP1 EXOC8 ASAH1 DCAF12 MICU2 KRTAP4-9 IL10RA MIMS1 PGAM1 AGBL3 TLK2 RGL1 ABCC9 THUMPD1 ZSCAN23 COBL ARSB SCGN ENAM LPP ZNF93 PGM2L1 SLC46A3 VPS36
BKGD CRISPLD2 ENTPD1 DSTYK SEPSECS NR2C1 WWTR1 ALDH3A2 ZNF354C FNDC3B HSPD1 CACNB4 NIP7 IL17RD PRSS23 CXCL9 MEST MAN1A1 KNL1 USP31 AP3M2 FBXO33 COL6A6 PROSER2 SAAL1
RTL6 ATXN10 TMEM154 CDC7 AHCTF1 PITPNA TPP2 TAPT1 MARCKS DCC LIPT2 GPCPD1 SNX5 LINC02874 RAG2 LIF BNC1 ZNF451 RNFT2 AZI2 OR4N4 CDC42 ANKRD30B IL11 UBR1
ST18 BUB1B ENO2 PACSIN2 GABRG2 PGAM4 ERN2 CAMK2D SLAMF8 CSF2RB MSTO1 NHLH1 RGS16 PTPRC KRTAP4-7 FCRL4 MIA2 CIB3 ANXA9
